Organism: Homo sapiens
Source: Harmonizome dataset ESCAPE Omics Signatures of Genes and Proteins for Stem Cells
Set type: PubMedID
Association: gene-PubMedID associations by PubMedID of publication reporting gene signature
Measurement: association by data aggregation

Positive association (1864):
AMIGO2, IGFBP2, GCM2, FAM107B, ALDH8A1, SPATS2L, BCAR3, JPH3, ZC3HAV1L, LYSMD2, FZD3, TCIM, EBF2, BTLA, RTP4, ST3GAL1, FRAS1, MARCKS, SH3KBP1, TAPBP, RIPK4, ARRDC1, CHRDL2, MRTFA, CDCP1,
EFEMP1, TRIB2, ST8SIA3, DLL3, AKAP6, GRIN3A, EYA1, FAM181B, ZDHHC2, RAB11FIP5, MBP, OPHN1, KCNA6, MAB21L4, TRIM67, PLA2G4A, CUBN, PARP8, AFAP1L1, TDRKH, CCNA1, PELI2, FUCA2, SLC28A3, GNG10,
UNC5B, MFAP3L, CASR, DENND2D, PTPN20, BARX1, SNX7, MSX2, IDO2, VWA5A, LANCL3, TPH2, PAWR, SNN, SERTAD4, CHRNB1, ARHGEF16, LFNG, FABP7, NEFM, SLITRK3, BACH2, KIAA1755, NREP, SERPINA3,
SIRPA, DLX2, LAMA5, DSCR8, SVOP, GNGT1, CD274, RO60, HMGN5, ATXN1, MALAT1, B3GNT8, GPC6, ZNF768, BMP7, PCDHB11, FLT3, MB21D2, MAFK, SHANK2, TAFA5, EFNB1, PLS3, CDK6, NEDD9,
DLG4, NNAT, UCN2, RRAD, EEF2K, SELENOV, DTX3L, LGALS7, BCL2, HRCT1, C1QL3, MIAT, LETM2, FOXJ2, FGL2, FZD6, HIP1, DACT1, ADAMTS18, SPACA1, COL4A6, PAPOLB, FABP5, NRXN1, MNX1,
LPP, BMP1, HS3ST6, PHF20L1, PMAIP1, MTMR11, ADAD1, GALNTL5, PKIA, RHPN2, MYL9, APAF1, AIRN, ALCAM, ANTXR1, MUC19, FABP4, FAS, CELF6, POGLUT3, CTDSP2, ZKSCAN3, ZMYND8, IRX3, IGSF10,
GALNT3, PSME2, XPNPEP2, FGFR2, RNF128, SARAF, PPP2R2C, UBTD2, CLDN1, ALDH1A1, AMOT, CBFA2T3, GABRA5, FLNA, SEMA6A, HOXA1, MSL3B, FAM53B, BACE2, TEAD2, PXDC1, EPHA7, SCD5, ZDHHC15, XKR4,
COL2A1, FAM131B, CACNB3, FGF13, CPXM2, KCTD6, TMEM119, MYOCD, ELK3, CADM3, GNG13, ARHGEF25, TRIQK, CDH17, FAM13C, WNT3, SNORC, KIF1A, ECSCR, SPOCK1, TAAR8, CPZ, C1orf116, CITED1, NHSL1,
THBS4, ALOX5, CYP2J2, B4GALT2, MPDZ, CCDC149, AKT3, SLC6A13, TRIM54, AFF3, ADGRG1, TPM3, ALOX15, SLC5A7, HMGCLL1, ASZ1, CALCB, IL15RA, TMC7, USP27X, SLC10A4, NFXL1, DUSP10, SLC5A8, PTK7,
RNF112, ITGB8, CYP19A1, SPIN2A, SEL1L3, TM2D1, TPH1, ARTN, DBNDD1, SYNPO, USP25, AGPAT4, TGFBR2, FHIP1A, ZNHIT6, EVX1, PPP4R4, LHX2, LAMA4, ARMCX3, TMEM98, HOXB2, TMEM45B, CD40, EEIG2,
MOGAT1, FLRT1, ZNF358, APH1B, SNAP25, HOATZ, KTN1, TRIM36, SCARA3, MAGED1, NOX4, HRC, RABGAP1L, GYG1, IGFBP3, NTNG2, PAK1, ZNF282, KCNMB4, PID1, TGFB1I1, KRTCAP3, DMKN, SHD, FLRT3,
SCG3, RIT2, PKDCC, PDZRN4, ANXA9, CEP170B, CELF2, ID3, PLEKHG2, TRNP1, GSTT1, HOXB8, ATP10A, HSPB3, KCNE3, LCN8, NTNG1, LRRFIP1, JAZF1, ITGB3BP, GRIK3, LOC100505767, SCP2D1, CALML3, OAF,
CD24, CMBL, BCL2L1, ADGRA2, PEA15, GATA2, CD63, ABCD2, DMRT3, COL5A2, C8orf58, LRRC8B, MRC2, PLAC9, SLC44A3, ZMYM6, KCNA1, SLC17A6, PARVA, DNAH1, KIAA0232, PNRC1, HDX, PITX2, PCGF5,
PERP, NSG1, PLCB1, LIF, TMEM62, ELMO1, NFIL3, HOXB5, CLDN7, NSMAF, WNT5B, FLT1, CNN2, BEND6, NRTN, CORO2A, TMPRSS2, PTBP2, RBM46, NUAK2, HAPLN1, SYT13, GPC1, SHOC2, LRRN4,
PDLIM3, ARHGEF5, SLC16A9, LHX9, TCEAL3, BIN1, LTB4R, TMEM217, DUSP8, MARVELD1, HOXC6, PDE1C, AGXT, CD99L2, GPX8, CYFIP2, XIST, LEFTY1, NNT, S100A6, DLK1, SH3RF2, CD109, PCP4L1, SHROOM2,
PARD6G, MAL2, TOX3, C16orf90, THBS1, LHX1, CTR9, TEAD1, CNRIP1, AOX1, FIGN, ARHGDIG, ZBTB4, OLIG3, DSC2, ISL2, TMEM140, ARHGAP25, MMP15, STON1, RIMS2, PTPN21, B4GALT4, MAPK4, AHR,
ZNF609, TCEAL6, HIPK3, DLX5, GALNT18, ITM2C, ZEB2, DMRTA1, TUB, ALPK1, KIF13A, TMEM200A, FAXC, MAML3, TTC21B, HMX1, KCNK1, SPZ1, RASGRP1, SLC60A2, HIVEP2, RASGRF2, SIX3, TMEM100, PCDHA4,
TNF, SYT1, TMEM51, DAB2, IL34, CYSLTR1, HOXA9, OPN3, PRDM6, CLU, SLC6A3, P4HA3, CALML4, SLIT3, CTSH, PREP, GNA14, WNT3A, ANK2, NOS1AP, MINAR1, CRISP1, CAMK1, ANKRD1, EGFR,
WNT6, MYH9, SIX2, KBTBD13, FBXL21P, DUSP14, TWIST1, KIAA0040, TMEM52, SOWAHB, LOXL3, MBOAT1, DSG2, TMEM132A, PDE3B, PHC2, P3H2, RGS10, FOSL2, OR2G6, STK32C, TP63, FGD5, GBP1, DOCK11,
ZSWIM6, CYP26A1, ITGBL1, HOXD11, SLC49A3, CDKN1C, PAPPA, CCDC198, CCNE2, SLC5A5, CDH10, BCL7C, GPR156, ARMH1, MEIS2, CD86, PIMREG, UBE2E2, PTPN14, DPP6, CITED2, ACSL3, APBB1, POU6F2, SMO,
YPEL3, PLCL2, DISP2, LRRC8C, PODXL, COL4A5, CEBPE, CAPN6, EFNA5, GNAO1, PRSS12, WSCD1, TACSTD2, IER3, ARHGAP27, ARHGAP31, SMPDL3A, ARMCX2, RAB7B, ARSB, HSPB2, GABRG1, SCX, LOXL4, BAZ1A,
STAT5B, FZD2, MCOLN3, PLEKHA1, TADA1, SLC35F5, LOC102723903, GRIFIN, RGS3, SORBS2, NPAS4, IGF1R, CHRNA1, HDGFL3, GLIS3, ITGA8, IRX1, REEP5, PTPN9, TMEM80, AADAC, DTX4, HLX, SDC2, ADGRV1,
EVA1C, ZFYVE9, MTCL2, FST, BMPR1B, GRAMD1C, ADAM8, PCDH1, FHDC1, TMCC2, STPG1, ACTG2, MKX, GSAP, RHOQ, ADK, KCNAB2, AMER2, LMO2, ZNF503, AXIN2, CA14, SRRM4, FOXA2, CMTM3,
CA4, MAPKAPK2, CPB2, MACF1, GPR173, TCAF1, GREB1, PSMB10, PLAC1, CTDSPL, LHFPL2, IL18, LPAR2, HMGN3, IRF6, MEF2C, KRT8, CPD, HOXA4, MATN2, ACTA1, IFI35, SHOX2, MST1R, ABHD14B,
SPRY3, ADORA1, PLEKHA2, NOTCH2, MYCBPAP, PDZK1, COL27A1, NRK, GNG2, FADS2, KRT7, IRS2, TLCD3A, MAP3K8, LTBR, WWC2, RASL10B, PIK3C2A, SHISAL1, HSPA12B, ZNF560, PRRX2, NPPB, STX11, ZFAND3,
CEACAM19, SLCO1A2, BCL2L15, SLC1A6, CDK14, HMGA2, HOXC10, PRSS23, CFAP299, PTPRG, KCNQ3, MDFIC, PYGL, BTN1A1, IRGM, NFATC1, KCNS2, SLC39A8, PIP5KL1, TAX1BP3, SLFN13, PMP22, NR1I2, LOC728392, TDRD6,
ACSL5, RNF144B, PAMR1, TRPM6, CIB2, JPH2, PCDHAC2, NDP, IL2RB, EFNA3, ANKS6, GBP3, RAB39B, SOSTDC1, CAMK2N2, ST3GAL5, LAX1, PDE4B, TRPA1, MAP2, SLC22A23, RGS16, TRIO, SH3BP5, NKX2-2,
MTMR4, DLG3, TUBA1A, CPEB1, JUN, NXN, RNF213, ACOT2, SLC19A3, PLEKHH3, MXD4, TACC2, SHISA3, KCNIP3, HECW1, COL14A1, ZFPM2, FGF14, ITPRIPL2, CAV1, TTC22, CLIC1, ADCY6, PRRG3, FRMD3,
GBP6, ADORA2A, DUSP5, DPYSL2, SDC3, EPB41L3, MFSD6, GLI3, PKNOX2, AFAP1, S100B, APOBEC1, LOC100130705, LRRC4B, SEMA3A, PTCHD1, DIO3, MAP4K5, MAFB, ZDHHC9, KLK6, VAV3, ASTN1, THBS3, SESN3,
MAF, SYNPO2L, GPRC5C, GABRA3, PM20D2, ASPRV1, BRIP1, PDHX, IRS4, STARD13, POU2F3, RND3, TNFAIP8, ARL4C, ASCL2, IHO1, E2F6, POF1B, CTSL, RIMBP2, CLDN23, MMP14, PPP1R36, SACK1F, CXADR,
PSMB8, PRAG1, GRIK5, TMEM158, GPC3, SH2D3C, SPARC, AGBL3, HMCN1, CD151, CDKL1, FAM135B, STXBP5, NIPAL2, TSPAN32, PLEKHG1, SLC43A3, CDHR2, HPX, FGFBP3, MMP2, TTC28, RALYL, CYP1A2, PLXNB1,
TFAP2B, TNFRSF12A, PCDH19, TBC1D16, TEAD3, SLCO2A1, MLKL, RTL8B, CNTNAP2, GSN, PPP1R26, NUAK1, TLCD2, USP51, SUV39H1, PODN, RHBDL3, NUDT12, GJA1, SLC6A4, DYDC2, PRND, CAPN2, C11orf52, VWA1,
DLX1, MARVELD3, ZNF25, ADAMTS12, MAP3K15, CABLES1, RFLNB, HOXB1, THSD7A, TES, ANTXR2, MVB12B, TNFAIP3, NPR2, IFFO2, TIMP4, LAMB3, VOPP1, RBM20, HES6, VGLL3, HES1, FRZB, NPEPL1, JUND,
KLHDC2, RNF122, CHST2, CGN, SOX11, TMEM185A, CLCN4, SYNE1, PDZD2, GRP, LRP4, MACC1, GPM6A, RELT, FAM90A1, MED14, FHOD1, ST8SIA2, SAA2, WWTR1, UBA7, HERPUD1, STXBP6, EPHB1, EML1,
NUDT15, CDA, CTXN1, GLRA2, HAS2, FAT1, ENHO, FRMD4B, ZNF618, KATNAL2, MMD, HEBP2, CILP2, BTNL9, COMMD3, RNF180, SERTM1, ZNF608, RDH10, ANXA4, AGGF1, ECRG4, VWDE, TBXT, PBX1,
AKR1B10, DUSP22, HSD11B2, MECOM, CHST7, CASP3, LDLRAD4, KLHL29, LGALS3BP, PRSS8, RAB3B, TAGLN, FBXO4, SSBP2, LENG9, RFX6, FGFBP1, CDKN1A, CCDC71L, INPP1, KCNMB1, MARK1, HOXD13, CIMIP4, EIF4E3,
MINAR2, LGI3, PTCH1, INSL6, FGF8, KIRREL1, HAND1, SSBP3, SPARCL1, RFX5, TCEAL8, PTGER4, IDO1, XDH, COLEC12, APP, SGSH, FREM2, IGDCC4, NKAIN3, TTLL10, ID4, PTPRD, TCEAL9, ONECUT2,
ACSBG1, TMEM132E, MYCL, PDE5A, RARRES1, SHISA4, STMN4, SACK1G, HYI, GGTA1P, PCP4, FAM13A, SLC25A53, SLC2A6, TMEM53, EMILIN1, HHAT, ILK, DOK2, SELENON, SNED1, MAB21L1, ABL1, CDX2, ZYX,
RASSF3, FIBIN, LSR, ASB10, IGF2-AS, IER5, NAALAD2, NME2, PLAU, PLPP5, RASSF9, FBN2, ME1, PROX1, ALDH5A1, FMN1, NUDT10, KCNE5, SOX18, CPB1, GASK1B, BOK, EPDR1, CDKN2A, CDHR5,
METTL24, PLLP, CMPK2, SOX6, EDEM1, EFNA1, TMEM229A, ZDHHC22, MBNL3, DKK1, TSPAN5, RHOD, LRRIQ1, SELENOP, PPFIBP1, TPPP, CDKN2B, RESP18, SERINC5, SLC28A2, CHST1, RCN2, HS3ST4, ZNF641, LORICRIN,
CRTC3, AMOTL2, SERF1A, CRISPLD1, INKA2, TRPC3, CXCL16, KIAA1549, CCND2, NME5, PIK3R3, STX6, PPP1R3C, TMEM47, LIMD2, NKD2, RHOBTB3, IRF1, PAQR4, PRTG, CARD19, TERB1, SHB, CFI, TOP2B,
KCTD10, FYN, CYLD, RTL5, MMP16, RERG, MMP25, MFSD2A, CST3, PROB1, KALRN, RFLNA, ARFGEF3, PGLYRP1, TH, CXCL10, ECPAS, FGFR1, TMEM145, HOXA5, SYDE1, PBX3, PHLDB2, GRIA3, CTDSP1,
PPHLN1, CGREF1, CYP4X1, SCG5, DBN1, SPACA3, TMEM63A, DCHS1, RGMB, FAM171A1, CHSY3, ADRA2A, CD83, ISG15, BEND7, SETBP1, PLAGL1, DYNC1I1, SYT11, DCC, MEIS1, POU3F2, SPTB, BCL11B, NEXN,
DAG1, PPP1R3D, SV2C, ZNF521, PDE2A, CTPS2, CLIC5, KRTDAP, COL7A1, PRPH, MEIS3, KRT14, LRP2, BCL11A, KLHL26, CHST14, GLIPR2, APLN, KANK1, IRX5, RNF217, IGSF11, ANO5, LAMC2, CAP2,
TCHH, SOX3, KCNIP2, FCGR2A, MSL1, ST8SIA4, LAMB1, CACNA1G, SAMD14, MTCH1, KREMEN2, LYN, PCLAF, ESX1, GABRA4, LDB2, EGLN1, PDZK1IP1, B4GALT6, NUTF2, FLNB, CNIH2, PAK1IP1, ANGPT1, LRRK2,
KIAA1614, NCK2, LRATD2, FOXL2, NMI, ELAPOR2, ZNF467, LDAF1, ERRFI1, CALD1, GZMH, SLC18B1, PCDH12, HS6ST2, SORT1, ACTA2, PCBP4, TEX15, ALX1, SLC8A1, GULP1, GPSM1, ARHGAP29, GGT7, GCGR,
TCF12, ACOT1, BHLHE22, C1QTNF2, FHL1, EXOC3L4, USP17L5, PXDN, HOXC13, EGLN3, LRP8, PHLPP1, YAF2, TXNDC5, REP15, LYSMD3, L3MBTL3, ESPN, CASP8, MAMDC2, RBMS1, ARID3A, PLA2G12B, SEMA3F, FGD2,
TNFRSF19, SCAND1, MOGAT2, REC8, KLF6, SKOR1, TNFAIP6, C16orf86, MEX3B, AMOTL1, SLC22A17, MATN4, RAB32, DUOXA2, DCLK1, HAND2, ZFAND4, GMNN, CGRRF1, INPP4B, JPH1, DCXR, HAS2-AS1, ACKR4, FHL2,
PLD2, LTC4S, GDPD2, PAIP1, LY96, RNF19A, MAGED2, ZFPM1, FADS3, SLC30A10, EFNB2, TPBG, CADPS, PTPRT, ATP8A2, GAL3ST4, FAM171B, TMEM184A, MYL3, NKX2-4, POGK, NRCAM, CFAP251, HOXB4, DMRTA2,
SLC16A11, WNK2, CASP12, TNFRSF21, FSTL1, ACVR1, PGK2, CCDC82, TSPAN12, GALNT16, NKD1, LYPD6B, EIF4G3, ADGRL2, MICAL2, SEMA3C, TMBIM1, GPR85, SH2D1A, CASP6, GALR2, DHRS3, IL10RB, MEST, AP3B2,
CYP1B1, SLC9A7, CYP4F8, MAN1C1, OCLN, CDC42EP4, EFEMP2, PIM1, CMAHP, LRP5, ACADL, KLHL8, SPSB1, ITGB1, PHLDA3, KIF26B, WNT9A, CPNE6, WNT8A, PTX3, AIF1L, NCKAP1, PDGFB, FGF5, ERAP1,
CNTN1, SLC27A2, LRRC3, SHROOM3, TSPAN7, ARHGEF6, MGST1, DTNA, RRAGD, IL17RC, TAP1, NTRK2, B3GNT5, TGFA, NSG2, FOXC1, F10, ADGRA3, AFAP1L2, USP47, TAGLN2, SMARCA1, TRIM62, TULP4, CACHD1,
ASB4, CERS2, DDR1, ADGRB3, IL17RD, GABRB3, DDIT4L, SLC7A10, CLDN6, OPRM1, HTR1D, TMCC3, CHST15, PATJ, SCN2A, CD8B, HERC5, HACD1, MOXD1, SLC16A7, C1orf21, CAMK2D, DOK1, SFXN4, IFNG,
SCEL, PDE1A, PSD3, SCT, PEX5L, HEPH, SERPING1, RSPH9, MINDY2, MYCBP2, ARHGAP6, IGSF9, SERPINF1, MKRN2OS, ID1, ZCCHC18, FNDC5, WDR86, CFLAR, NOTCH3, GABRA2, SLAMF9, CREG2, LRP3, APOB,
NIPAL4, STARD10, ARHGAP24, UHMK1, BRSK2, VTCN1, C6orf141, SNX33, ZNF280C, NRARP, TUBB6, NBEAL1, ABLIM3, MFHAS1, FOXD1, CLN6, MADCAM1, LPAR4, C2orf72, GBP2, CD302, TDRD7, PKIB, PRR5L, OPRL1,
PROM1, DMRT2, ADAMTS7, NDN, CD59, AIFM3, SETD7, HEYL, SLC23A3, USP3, CDH2, RADIL, SH3BGR, POU6F1, CAV2, FXYD7, PLAC8, HDAC11, SLCO4C1, KLHL13, AMFR, NR1H3, SOS2, REXO2, EMP2,
TEK, KHK, LYPD6, HMGB3, VCAN, B3GALT1, JAKMIP2, CMTM8, CNN1, TMEM121, TCIRG1, TRIM5, TM6SF1, SHROOM1, GUCY1B1, ATRNL1, SNCA, CRYBA1, ETS1, PGCKA1, PTPRN, SLITRK4, WT1, CRYGB, CAPG,
TRIM21, FURIN, PYCR2, LARP6, ST7, SH3BP2, SLC16A10, TAGLN3, CXCL12, ZNF202, FBLN1, SCNN1A, KIF2A, CCL20, INPPL1, FOXB2, MSN, PALM, EVA1B, POFUT4, JAM3, POU4F3, SLTM, LMTK1, METRN,
SCGN, LSAMP, STAU2, NSD2, SAMD4A, TMEM54, FAM131A, ZDBF2, ARHGEF17, DENND11, TDRD5, CSRP1, NBL1, VWA2, APBA2, MSLN, MAN1A1, PITPNM1, NR2F1, TTC39A, SLC35G2, AHNAK, KLF7, LTB, TBX15,
UBA2, PSTPIP1, NUDT11, SH3PXD2A, GADD45B, TGFB2, CLEC4G, RGS2, LATS2, SERPINH1, VRTN, IHH, PRICKLE1, AIG1, PLEKHO1, NKX6-2, SALL3, DLX6, CRACR2B, MMP23B, RGMA, KRT20, CLIC4, GNAS, TCF21,
METRNL, GNG11, BNC1, SPO11, IL15, VGLL2, CNTNAP3, ZSWIM8, SMAD3, SPIRE1, IL4R, CSTA, LOC389895, LRRK1, MEGF8, VASN, ANGPT2, BHLHE40, ROR2, PLEKHF1, WNT9B, LYPD1, SLC25A24, LRIG2, NDST2,
GUCY1A1, MYO1B, UBE2H, MGAT4B, KRT16, ARHGEF40, SYTL4, TSHB, SEZ6, NFIA, EPHX4, KRT18, RHOU, SP8, COBLL1, FAM110C, ARRB1, STK32A, TP53INP1, ZNF629, KRAS, CCNG2, MASP1, WLS, CELF3,
TSPOAP1, SYNDIG1L, SMPD3, KRT12, NLGN3, PWWP3B, PAX3, ISX, PLET1, PCDH17, PDE10A, PSMB9, ARHGAP18, SSH3, DDIT4, FOXD4, SH3BGRL, SPINK5, ANXA3, PTH1R, HOXC8, SEMA4C, POPDC3, NFASC, EPB41L5,
RBP7, SH3PXD2B, FAM89A, RHOB, UBE2U, ISM1, PYGO1, SEMA3E, CLDN5, ERBIN, NES, GATM, PDCD4, UBE2J1, JAK2, DOK5, DHH, TSPAN6, NALCN, SHISA5, PRRG1, PLCE1, PTPN13, MID2, RNPEPL1,
RGS8, LRP1, FLNC, GPM6B, IFT81, GFRA1, PLIN2, TET3, FRK, CAVIN1, COL11A1, POPDC1, ANKS1B, ILDR2, TSC22D3, MFAP2, CASTOR2, RASL10A, RIN3, ZFP36L2, ABCG5, B2M, ITM2A, USP29, IL10,
EPHA1, TRIM61, CLCA4, TPM4, MAPK12, REM2, NLRP14, ARMCX4, PARP9, DUSP6, ENDOD1, BCAR1, HDAC9, OGFR, GMPR, SLITRK5, TMEM123, GRAMD2B, PPP1R3B, PCDH18, GDAP1, PDLIM7, MAML2, MPP3, ST3GAL6,
ANKH, EDN1, ULK2, HOXD1, ME3, TSPAN18, BAHCC1, CD8A, RAB19, SMAD6, MID1IP1, CFTR, ARPC5, AHRR, ARNT2, TAFA4, CDC42EP5, ANO1, PLPP6, ASB13, ARHGAP28, FN3K, TCF7L2, RAB31, CCDC24,
WNT4, CLVS2, CHRNA4, CLEC10A, CASK, OLFM1, VLDLR, PRDM8, ATOH8, PLXDC2, ADAMTS15, FZD1, VAX1, HOXB6, NTM, CYP2R1, BAIAP2L1, PARP4, TMEM243, OR8D1, CHRDL1, GALNS, AGRN, CPLX2, ITGA3,
DUSP16, SPOCK3, IRX2, FGF22, UBE2QL1, CRB2, SLC22A15, IFNGR1, MAP7D1, MED12, CRIP2, ERICH2, KYNU, DOCK8, ADAMTS19, PAK3, CITED4, SLC16A4, CACNB2, SQOR, STBD1, CFC1, DCN, CDX4, CNKSR1,
SOAT1, GHR, NALF1, CACFD1, HDAC7, ZIC1, CBLN2, RAPGEF2, PSME1, TTC12, KLHDC7A, NCKAP1L, VWA5B2, TXLNB, WHRN, BAG2, RHBDF1, DUSP26, USP36, NUCB2, SGCE, NSMF, CBR3, SLC35F1, PCBD1,
TPD52L1, SPATS2, CCN2, FLJ22184, TFAP2A, VSTM2B, C2orf81, RNF182, KIF21A, CARD10, PRDM13, HSF5, ELFN1, TEC, FBXL7, EFNA4, DLX3, TRANK1, RGS17, COL25A1, KRT19, HECTD1, MEIG1, HOXC9, PTCHD4,
ARSI, FZD10, FXYD6, PRKRA, BBX, MSX1, MARVELD2, IGSF1, SNAI1, IL33, GALNT14, ZBTB33, LXN, SP5, DSE, IGFBP5, AMY2A, SULF1, SSH1, KLHL23, TSHZ1, INKA1, C19orf12, PRRT4, PDLIM2,
LZTS2, RNF43, SMIM5, KCNJ3, DAPK2, RNF103, TAP2, WNT2B, SNAI2, DSPP, VRK2, OLFML2B, TGFBR3, CHRNB2, VCL, TGFBI, JADE3, OR2AG2, CSMD2, CCDC160, PRKD1, PTGR3, FUT4, PDZRN3, SLCO3A1,
PCSK9, GPR20, C1orf216, CTHRC1, SALL2, GBE1, UNC79, FRRS1L, DDX4, GRIP1, KDM6B, GATA3, CYP27A1, BMPR1A, CALCRL, FARP1, SLC45A2, MALL, CREB3L2, LIPG, LPAR6, AADAT, NLRP9, RCBTB2, BST2,
GRM6, CCN1, TCEAL5, ID2, UGGT2, GPRIN1, ZXDB, CEBPD, PTN, DZIP1L, BAALC, ARAP3, FAM162B, CALCR

Negative association (277):
A2M, AARD, ABCA1, ABCA13, ABCB1, ABCB11, ABCB5, ABLIM2, ABTB3, ACAA2, ACADM, ACAN, ACKR2, ACOXL, ACP6, ACSBG2, ACSL1, ACSS2, ACSS3, ACTN3, ADA, ADAM20, ADAM23, ADGRD1, ADGRE5,
ADH4, ADIPOQ, ADORA2B, ADPRH, ADRB1, AGRP, AGTRAP, AIRE, AK3, AK7, ALDH1A2, ALDH1B1, ALDH3A1, ALG3, ALOX15B, ALPK3, AMPD3, ANGPTL4, ANKMY2, ANKRD35, ANKRD37, ANKRD45, ANKRD66, AOAH, AOC3,
AP1S3, APLP1, APOC1, APOF, APOM, AQP3, AQP9, ARHGAP4, ARHGAP9, ARHGEF28, ARID5B, ARIH2, ARL5C, ARMC2, AS3MT, ASB16, ASPA, ATCAY, ATG9A, ATOH7, ATP11A, ATP12A, ATP13A4, ATP1A3, ATP1B1,
ATP2A3, ATP6V0A4, BCAT1, BCKDHA, BCL2L14, BDH2, BNC2, BNIP3, BNIP5, BPIFB4, BPNT1, BRME1, C11orf71, C16orf95, C17orf67, C1orf146, C1orf54, C21orf91, C22orf15, C6orf15, C8orf88, C9orf152, CA8, CABP1, CABP4,
CABS1, CACNA2D2, CACNB1, CACNG8, CALB2, CALR3, CAMK1D, CAPN3, CARD11, CASP4, CASZ1, CBS, CCDC13, CCDC171, CCDC3, CCDC87, CCL17, CCND3, CCPG1, CCR6, CD2, CD207, CD37, CD68, CDC42EP3,
CDC5L, CDH19, CDKL4, CDYL, CDYL2, CEACAM1, CELSR1, CENPM, CEP55, CFAP100, CFAP144P1, CFAP157, CFAP161, CFAP206, CFAP20DC, CFAP45, CFAP77, CGNL1, CHMP4C, CHRNA9, CHST5, CHST8, CIDEA, CKS1B, CLCNKB,
CLGN, CLNK, CLPS, CLUH, CNNM1, COBL, COL13A1, COL20A1, CORO2B, COX7A1, COX8C, CPLX1, CPN1, CPNE5, CPNE9, CPS1, CPT1A, CPVL, CRHR2, CRIP3, CRISPLD2, CRTAC1, CRYBA4, CSAD, CSPG5,
CST7, CTRC, CTSE, CTSS, CTXN3, CXCL1, CYP11A1, CYP2F1, CYP2S1, CYP3A7, CYP4F12, CYSLTR2, CYSRT1, DAZL, DCSTAMP, DDAH2, DDC, DDR2, DDX3Y, DEDD2, DEFA3, DEFA6, DENND4B, DGKE, DGLUCY,
DHDH, DIRAS2, DLGAP3, DMRT1, DNAH11, DNAH17, DNAH2, DNAH6, DNAJB13, DNAJB6, DNAJC6, DNASE2, DOC2B, DPP4, DPPA3, E2F2, ECH1, EDN2, EED, EFHB, EFHD1, EGR1, EHF, EIF1AX, EIF2S2,
ELOVL6, EMP1, EN2, ENAH, EPHA4, EPOP, ERAS, ESCO2, ESM1, ESRRB, ETFB, ETNK2, EXOSC5, EXTL1, FAM169BP, FAM3D, FANCD2OS, FANCG, FANCM, FANK1, FAT4, FBXO15, FBXO17, FBXO2, FBXO24,
FBXO36, FBXO44, FBXW10, FCGR2B, FEZ1, FFAR2, FGD1, FGF3, FGF4, FGG, FOXC2, FOXD3, FOXN4, FOXR1, FRMD4A, FRRS1, FSTL5, FXYD4, FZD9, G6PC1, GATD3, HYCC2, KYAT3, MAJIN, PHAF1,
RIGI, TLE5

Set: mRNA_NRIP1_19796622
Study: PMID:19796622
